type II pneumocyte differentiation
Rattus norvegicus, Gene Ontology annotations

The process in which a relatively unspecialized cell acquires specialized features of a type II pneumocyte. A type II pneumocyte is a surfactant secreting cell that contains abundant cytoplasm containing numerous lipid-rich multilamellar bodies.

Identifier: GO:0060510
Synonyms: great alveolar cell differentiation
Parent terms: is a columnar/cuboidal epithelial cell differentiation; is a lung epithelial cell differentiation
Aspect: biological process
Evidence codes: ISO sequence orthology

Genes annotated directly (1):
- Nfib (nuclear factor I/B): involved in, ISO

Genes annotated directly: acts upstream of or within, ISO (7):
Gata6, Aimp2, Fgf10, Rbbp9, Nkx2-1, Fndc3b, Igf1
